Gene set: PMC11083682__F3
Species: Homo sapiens
Database: Harmonizome dataset PFOCR Pathway Figure Associations 2024
Description: Influenza viral degradation of cellular proteins that do not directly regulate IFN signaling (Pathway Figure Optical Character Recognition, )
Study: PMC11083682
Link: https://pfocr.wikipathways.org/figures/PMC11083682__F3.html
Set type: pathway
Association: protein-pathway associations extracted from figures in published literature
Measurement: association by literature curation

Genes (20):
CCND3, CFTR, CHD6, EIF4B, FBXO6, GPS2, HDAC1, HDAC11, HDAC2, HDAC4, HDAC6, IFITM3, ITCH, MDM2, MOV10, NLRX1, PML, SOD1, SSU72, STAT1
